Organism: Homo sapiens
Source: Harmonizome dataset GO Cellular Component Annotations 2015
Set type: cellular component

Genes (19):
APOC4, APOA2, APOB, APOA5, LPL, APOM, APOL1, APOBR, PCYOX1, APOO, APOE, SELENOS, APOA1, APOC3, APOC1, APOH, LSR, APOC2, VLDLR

Gene set: triglyceride-rich lipoprotein particle
A plasma lipoprotein particle that has a hydrophobic core enriched in triglycerides surrounded by an amphipathic monolayer of phospholipids, cholesterol and apolipoproteins. Triglyceride-rich lipoproteinparticles transport lipids, which are non-covalently associated with the particles, in the blood. (Gene Ontology, GO_0034385)
Link: http://amigo.geneontology.org/amigo/term/GO:0034385
